frontotemporal dementia and/or amyotrophic lateral sclerosis 4
Mus musculus, Alliance of Genome Resources disease annotations

An amyotrophic lateral sclerosis that has material basis in mutation in the TBK1 gene on chromosome 12q14.

Identifier: DOID:0110069
Synonyms: FTDALS4
Parent terms: is a genetic disease; is a Frontotemporal Dementia and/or Amyotrophic Lateral Sclerosis
Evidence codes: IEA electronic annotation

Associated genes (1):
- Tbk1 (TANK-binding kinase 1): implicated via orthology, IEA based on TBK1 (Hsa)
